EICOSATETRANOIC ACID
Homo sapiens, DGIdb

Targets (11):
- ADAMTSL4-AS1 (ADAMTSL4 antisense RNA 1): DTC
- KDM4E (lysine demethylase 4E): DTC
- POLB (DNA polymerase beta): DTC
- POLK (DNA polymerase kappa): DTC
- KAT2A (lysine acetyltransferase 2A): DTC
- BAZ2B (bromodomain adjacent to zinc finger domain 2B): DTC
- BLM (BLM RecQ like helicase): DTC
- RECQL (RecQ like helicase): DTC
- APEX1 (apurinic/apyrimidinic endodeoxyribonuclease 1): DTC
- EHMT2 (euchromatic histone lysine methyltransferase 2): DTC
- PTPN7 (protein tyrosine phosphatase non-receptor type 7): DTC
